# outer SZ in posteror frontal cortex (motor cortex)

Organism: Homo sapiens
Source: Harmonizome dataset Allen Brain Atlas Prenatal Human Brain Tissue Gene Expression Profiles
Set type: tissue
Association: gene-tissue associations by differential expression of gene across tissues
Measurement: gene expression by microarray

High expression (877):
SGCB, HAPLN3, MAGEA9, DHTKD1, ITPRID1, HGF, PRSS33, GCDH, NRG1, SLCO1C1, DPP9, GSTM5, RPA1, THTPA, ABCD3, ACSBG1, KCTD6, DHODH, IPO8, TRMO, PSEN1, PEA15, LRP5, TIMELESS, PRPF19,
TMEM161A, TTLL4, ADH4, SERINC2, OTULIN, STK17A, GCN1, MIEF1, CDK2, WDFY3-AS2, SLC43A3, MPV17, CPNE1, SMARCAL1, HOPX, DHX33, INTS11, OR2A20P, MYT1, PLCB3, PMF1, NIT1, TBC1D5, CDK5RAP2, FBLN1,
CSTF2, PPP2R1B, ALG8, SHMT2, USP39, TNIP1, AAAS, SKA1, HNRNPD, SAMD4B, SMU1, LOC439933, FUS, SGF29, NHLH1, KIFBP, PLCD1, CTNNA1, DCPS, PAQR4, CPT1A, GSTM2P1, MS4A13, NEUROG1, ZKSCAN2,
NKX3-2, PPP1R17, POLR2C, PLIN2, NRM, MDK, PRDM16-DT, CDCA2, PRDX1, CAD, CDK4, ACSS2, FBXO42, CYP27A1, SLX1A, COMMD4, ARHGEF1, HMCES, GTSE1, ROBO2, SOAT1, HAUS5, GTF2IRD1, MTHFD1, SRSF9,
CCDC22, RRP8, TRIP13, PLK1, MOXD1, CEBPG, CDCA3, CASQ1, SNRPA, LINC00574, CTBP2P4, RNF214, RLBP1, SHCBP1, FBN2, RHOA, CSNK2B, CHRDL1, NOTCH2NLA, ARHGEF39, PRKD2, KIF19, NUBP1, SLC35G1, CDH20,
PSME1, MYD88, FHOD3, HEATR6, PACSIN3, UCP2, KLHL10, RNF8, GINS2, RDH11, SPOUT1, KIF22, PDIA4, DECR1, TYK2, DENND11, EZR, GABARAP, TFDP2, CCDC71, DCANP1, NASP, LSM2, UPP2, TEAD2,
AURKB, TGFB1I1, IGSF9, SFXN5, ASCC2, IDH2, POLD1, HROB, TACC3, CCER2, NEK9, TPX2, CDCA8, FBXL12, PRAG1, SNX1, WDR62, INSM1, EOMES, BCKDHA, DHX8, RNF26, SPC24, EIF3G, TCF3,
RNF114, LRRC8C, CCNF, TKTL1, SPG21, PCDHB16, MCM7, CARHSP1, ZSCAN25, SOX11, RHOJ, EIF2B1, DUSP14, HNRNPKP3, INCENP, PLXNB2, CNKSR3, PLAC9, FASN, PRPF8, CFLAR, XRCC6, RNASEH2C, ALG9, HEPACAM,
GTF2IP1, MCM4, WDR24, SDCBP, RNPEP, SNX12, EMP3, PRELP, SMTN, TK1, RRAS, NEUROD4, CKB, CTDSP2, HDAC3, TRRAP, SORBS2, PPP2R3B, AIRIM, AKAIN1, PDCD6IP, SLC39A4, PPP2R5C, AIF1L, CANT1,
PTK7, RTL8A, MYO10, NT5C, NELFE, ERCC1, EP400P1, HSPB1, ANTXR1, OLAH, PKMYT1, UBR7, LOC100128361, HNRNPA0, NCAPD3, PLAGL1, RPS26, CCNA2, MYBL2, PDE6B, FSCN1, ZFPL1, SCAMP2, METTL1, RFXANK,
STAP2, ZHX3, LYAR, ANGPTL2, NEUROG2, GEM, GNPDA1, TOP1, TFRC, MCCC2, ATP1B2, GTF3C6, TDP1, PRDX2, GAR1, ORC1, VIRMA, FKBP9P1, SLC25A18, PCNA, POLA2, SYNGR1, KIF20A, TMEM217, PRDM10-DT,
MC3R, RRM2, AKAP8, RAD51, AURKA, SLC44A2, NCAPH, TWNK, PDLIM7, COL9A2, HAUS7, ADGRG6, WSCD1, SACK1D, ACTR5, ITGB5, OR10G9, HS3ST1, KHNYN, CCND2, SMARCE1, PAAF1, MBTPS1, CD99, ATP10B,
PSMD11, UNC5D, LEPROTL1, NRF1, PLAT, UBE2C, EML3, LYN, CD9, RUMY4, LOC284441, GPX3, PUS7, CENPM, IST1, TINF2, ANKRD35, KPNA2, CHCHD7, HJURP, ECI2, SKIC2, RTL5, USP28, LOC554174,
ATP9B, CDCA5, INVS, CDC45, NFE2L2, SEL1L3, TCF19, GMPPB, GLI3, EPHB6, BBS2, RNASEH2A, GRIN2C, EVA1C, COX15, NME4, GADD45A, FKBP9, KRI1, LAP3, CCL19, ZNF75A, CTBP2, ALYREF, SRRT,
PLD4, PGGT1B, GSTZ1, NHSL2, ACAA2, CDON, CHTOP, SRP68, DMRTA2, MCM2, EZH2, GSTP1, ELOA, KIFC1, SEC16A, E2F1, FEN1, RBM10, MAPRE1, EXO1, RETSAT, SZT2, PARVA, LRRC10B, H2AX,
RPE, TYMS, EFEMP2, FAM107A, DFFA, IMPA2, VRK3, AKIRIN2, ERLIN1, EDF1, C4orf46, CNTFR, ABHD4, CZIB, E2F8, SAT1, IQGAP3, PGRMC2, KLK1, KXD1, RACGAP1, DHRSX, XRCC5, INTS14, UBE2I,
FYN, CHAF1B, EXT2, NUP133, ELAPOR1, ABHD3, PRPF38A, MED11, TANK, TMEM132D, WDR4, REEP4, ESPL1, TCHP, CCNB1, KIF14, ARAP3, CTBP1-DT, CDC25B, PDE1C, CDK5RAP3, PRDM13, EME1, ACTMAP, ELP5,
F3, SOX3, CDKN2C, RCC1L, SNRPCP2, MMS22L, ALKBH1, PTTG2, FAHD2B, ARAF, DAPK2, LMNB1, PROM2, ATPAF2, AMMECR1, RANBP1, UBIAD1, CTBP2P5, SERPING1, ATP6V0E1, TNC, GTF3C2, NCAPD2, AAMDC, SWI5,
SULT1C4, ABRA, DTYMK, G3BP1, BRIP1, H2AZ2, RECK, DGAT2L6, SEC23B, SPAG5, DAAM2, GNGT2, TROAP, RAB27A, LOC286359, RBL1, CORO1C, NEDD4L, FOXN4, SLC16A1, ACTN1, ZNF438, PIMREG, FZD8, KRTAP4-4,
DUSP16, PUS10, PC, PTTG1, CCNB2, FBXO5, MANF, HASPIN, CECR2, ZGRF1, ILK, RAD54L, BIRC5, NUDT5, EIF4E2, AKR7L, MFAP1, RFFL, PHC2, HMGB3P6, FABP5P3, IRF7, GLI2, OAF, PAQR8,
PLP2, NXN, OGFOD3, ZNF41, HDLBP, ALDH1B1, ANXA11, HADH, CORO2B, KCNE1, LOC390705, LGALS3BP, SYNRG, MXRA8, DBF4, CLIC4, RRP1B, ATF6, SNX19, MGC70870, GINS3, KLF3, OR8K1, TOR1AIP1, MSH5,
EMX2OS, GRHPR, GNS, SFRP1, LMAN2, ROM1, PHF19, MRPS16, SELENON, DTL, RNASEH2B, PRC1, NSMCE1, FLJ32154, MBD6, UBE2CP4, NKAP, MEPCE, URB2, ZC3H4, FAHD2A, COL6A1, LOC389895, CLSPN, AXL,
MED16, CEP131, U2AF2, ELAVL1, JAG1, AKR7A3, LRRC57, NOBOX, HIGD2A, GMPS, RTF2, HIRIP3, EMX2, LOC81691, TUBGCP5, PAX6, PLEKHM1, MELK, ANAPC1, IVD, FOXP4, TMEM177, BBS9, SLC25A30, RMI2,
BTF3P11, PAFAH2, SNF8, TPP1, BCL2L14, FANCD2, CLK2, CCS, NUP43, WNT11, STAM, CDC25C, TP53, GYS1, CHD4, TOB2, FAM13A, POC1A, NFATC3, SALL3, RCC2, TOP2A, LOC389842, TRIM9, ACADS,
SERPINE3, PFAS, P4HB, GTF2I, CDH4, SEPTIN9, NCAPG2, THBS2, MKS1, CLIP3, PTTG3P, ITPRIPL1, CENPF, RAB8A, CBX2, HSD17B10, ACOX1, C6orf89, LOC727803, RPP30, DCAF7, FZD2, TIMP1, SYPL1, MAPK1,
SNCAIP, NOTCH2, NELFCD, PLCE1, PCDHB5, SMC1A, ACOX3, MINDY1, MCM3, ZNF207, ORC2, UQCRC1, CLMB, HNRNPA3P1, CHMP2A, LGALS3, BANP, SHKBP1, INPP5B, RBPJP6, MDC1, DISP3, CENPI, MED12, GPS2,
HNRNPA2B1, PRR13, HVCN1, KIF13A, PITPNC1, ZNF516, RGL2, RALY, TICRR, RBBP4, PFN1, ZNF22-AS1, CDT1, LIG1, UNK, TRIM35, FIP1L1, PABIR2, NCSTN, SRSF2, STK3, DDX47, TTC23, VIM, CYREN,
UNG, PAGE1, FIRRM, PAF1, EFS, ST13P18, CAPZB, LDLRAP1, LOC644422, SARS2, KRTCAP2, RTRAF, MRM2, LMNB2, PHKB, HNRNPUL2, C1RL, HMG20B, C5orf34, CNOT12, APH1B, NDE1, CDC20, HNRNPA1P33, ARHGEF5,
PEX11G, EVC2, ELAC2, PREX1, MNX1, STX10, SPRY2, NHERF1, EHD2, COPB2, AFG2A, CNNM3, HNRNPA3, DENND6B, PYGL, SNAPIN, EFNB1, GNL1, APOM, DEPDC7, PGGHG, C1orf56, MCM9, TIPIN, MCM10,
RAD54L2, CEACAM22P, CCDC50, ANKRD18DP, GALK1, SLC1A2, CCNJL, BCKDK, RPS13, HNRNPAB, PRDM16, ASF1B, AK2, MALT1, FABP5, TSEN34, SLC49A4, KIF11, PHKA1, ZBTB7B, NOP9, NEMP1, TJP2, GPATCH3, UXT,
CEPT1, CDC16, KIF2C, ADK, SERPINH1, ZBED3, ADSL, MIS18A, PHLDA1, C1orf35, NID1, RAD51B, SLC1A5, ATAD5, MCM5, DAG1, DHFR, TXLNG, OS9, FZD3, BRCA2, TBL3, PHLPP1, N4BP2L1, CHST3,
MFAP2, NOD1, PPP4C, RRM1, CHST14, SF3A3, DPY19L1, ADORA2B, RBM17, MGME1, DDIAS, LOC643441, CENPA, RASSF3, DLGAP5, TRIM60, MAPK12, GEMIN4, CPXM1, LRR1, LOC441722, DRG2, LRP8, B3GAT2, EMC8,
KCNH7, WDR18, ABTB2, CHAMP1, MTFR2, KCNJ10, NDC80, SVIL, HKDC1, FIZ1, CDKAL1, SLC38A3, TIMP2, AEBP1, PALMD, TRAPPC6A, AP3M1, RFC3, CLP1, RFT1, ACO1, ZWINT, UFSP2, EGF, SKA2,
CHCHD3, AK3, GPN2, GLA, SORBS3, HUS1, SDE2, TPM4, GPC6, ITGA7, NCAN, WNK2, DDAH2, ST13P4, MCM6, PCDHGA8, SHROOM3, DMC1, PDPN, MRPL9, RASSF10, AFDN, PELI2, JMJD6, RFC4,
METTL23, SMOC1, NUP37, LOC100129492, CRYL1, RPL8, LRP10, CD59, PRKX, STAT3, C1orf226, SLC4A8, CERS2, PCDHB2, POLR2G, UBE2S, TFAP2C, NOTCH3, MSH6, EEPD1, CAPNS1, USP19, CASP1, DIABLO, MOV10,
HNRNPK, PLPBP

Low expression (677):
WDR44, OPRL1, B3GAT1-DT, KATNAL2, C6orf58, IGSF9B, NCOA7, AARS2, CCDC186, IL1RAP, SERPINB2, NANOS1, SAMD5, ATP13A3, PSD, AMZ2P1, FRAS1, TLCD4, SIGLEC6, SLC2A13, KRT86, RHBDD3, CXCL5, IGSF22, MSLN,
MPC2, USP32P2, MRTFB, LOC554207, PCYOX1, NLK, PIK3R5, PGP, TPTE2P1, SMKR1, RGS11, CRYBB3, TAFA2, ZNF473CR, CCDC85A, STPG1, RGMB, LYST, EEIG2, SULT1A4, CHURC1, TEX44, FAM169A, CBX3P2, DAB2IP,
SLITRK3, EML5, CFAP36, IFT20, NDUFA5, EXOC3L2, CNGB1, SLC9A5, TMEM64, SERPINB9P1, NPR1, COX6C, TSPOAP1, ESRRG, SHANK3, BEX1, IQCK, NECAB1, KIAA0232, CALM2, ZC3H12B, EFNB3, CEP19, FLJ40288, HSDL2-AS1,
AARD, ATP5MC1P5, ZNF296, CDH1, KRT28, ACHE, SRSF12, FRMPD3, POMC, LPA, MEG3, TUBA3C, RPLP2, GABARAPL3, RAB3IP, MAP9, BBS5, RALA, NKAPL, PRR29, TPTE, LOC155060, ABCA5, STXBP5L, LOC644794,
SLC46A1, SPEF1, JAKMIP2, GOLGA6C, DEMA1, BCAT1, AP4S1, ZBTB47, CHORDC1, MX2, FAM133A, TBC1D3P5, KLHDC10, TMEM38A, OR3A1, LOC650157, FZD9, SRSF8, SLIT3, CALB1, TMEM200A, LRRC49, SCN1A, SLC22A15, HENMT1,
ZFPM1, GCK, FBXL17, LRRC4C, LOC441052, ADRA1A, AMD1, CCT8L2, PRLHR, OR52R1, TRAPPC14, CD300LB, ZNF391, KDM7A-DT, LOC644189, CETN4P, LRRC56, OR4D2, CEACAM19, SYN3, FAT2, KAZALD1, SLC27A3, DEFB1, MATCAP2,
ZNF30, SMIM11, PSMG4, CLUL1, CFAP206, LINC01278, HRH2, EFR3A, HTR7P1, FTCD, SETDB2, LGI4, F8, HOXD11, ARHGEF33, KLHDC1, SLC2A11, PGBDF, SPRR2G, GORASP1, XCR1, EVX2, BBOF1, NKX1-2, CSMD3,
FLJ38379, REEP1, NHS, ATRNL1, POLR2A, ZNF271P, C2CD4C, CRYBA2, TTC24, LOC400553, LAGE3P1, WNT9B, LHFPL7, OR10A4, RIMS1, GPLD1, SLFNL1, FOXE3, ATXN1, TPD52, CETN1, FAM43B, RAB24, PLD6, CLDN12,
ZNF789, SPIN2A, SIRT6, UBAC1, TSPAN2, STAR, RAX, RWDD2B, TRUB1, FAM161A, MAFG-AS1, MESP1, DNAJC6, DDN, ADAM21, NXNL1, ARMCX5, SIPA1L3, CORO6, UFSP1, SCGB1A1, RUNDC1, KCNJ5, BEX3, NEU3,
FAM13C, WTIP, SHROOM2, SUSD4, GABRB2, PPP1R2, UCN3, NYX, OLA1, CYP1A2, TMEM132E, RFPL1, GOLGA8IP, ADARB2-AS1, RIC3, RABEP1, GALNT10, PPM1J, NORAD, SSTR4, CELF5, LONRF2, IFNL2, IER3, EID2B,
CDKL3, GRM7, NGB, MRGPRD, CLDN22, PDXK, DPT, LIN7C, DTNBP1, BRINP1, GRIN2D, EXOC3-AS1, CACNB2, SSU72P1, LOC100128174, JAKMIP3, LOC645752, CYP4Z1, FREM1, NTRK2, ANKRA2, SLC25A14, NEBL, CBX6, MIR22HG,
NAPG, CIDEB, CYP2B6, ZC3HAV1L, CADPS, LOC100129478, DEFA5, CAMLG, ARLN, PLXNA1, FFAR4, IFIT5, EOGT, IFITM10, COMMD6, NELL1, SHISA6, HSPH1, NME9, APOA1, GHSR, NAV3, MMD, JCHAIN, CCDC181,
EPHA8, STRN4, ZNF415, CIMAP3, NDUFB1, ATP2B1, GRM1, RAB3A, C2CD2, ADAP1, IQCE, PRICKLE2, OCM2, ODF2L, SDS, MYLIP, NLRP9, THEMIS, EPB41L4B, CNTNAP5, PDGFA, SPTBN4, CLCNKA, ZNF165, SHISA9,
IL12RB1, ATG9B, LENEP, EFL1, KRT18P55, HLA-DRB1, ABITRAM, FGF14, UBE2Z, CDADC1, KCNA3, BMPR2, CEP290, LGR4, RDH14, ECEL1, CACNA1C, LMBR1, CUL5, ZNF727, ATP5PB, ZDHHC11, DNAJB14, KSR2, OR2AG2,
KRTAP5-11, NECTIN3, PRSS8, CUL2, NR1D1, TNFAIP2, LMLN, CTXN1, OR6C76, LOC151174, PABPC1L2B, SLC6A17, CACNG8, SPOCK3, SCN9A, CFAP221, MAGEB1, RUFY2, SIGLEC17P, CD209, PRNP, DRC11, LDHAL6A, LOC340085, PDE4C,
DNAJC25, NKIRAS1, OR2W3, ZC3H12D, NAP1L3, RRAD, PTS, SYCE1, CNOT6L, SYT5, ANKRD30BL, MICU3, BLCAP, PIWIL2, GABRA3, FGF7, CLEC12A, CFD, SLC5A12, CCDC85B, CYRIB, SLC7A4, PRRT4, ATG5, SPON1,
KCMF1, DMGDH, SLC22A3, JAZF1, FOXD4L3, EFEMP1, TUBB1, GALNT11, GPR119, GPR162, MYO15B, NR5A1, FAM135A, NAXD, PNMA8B, P4HTM, PDIK1L, TMX4, FAM204A, TIRAP, CDC37L1, SYN2, MST1P2, NOXO1, ICAM5,
SLC5A10, KCNJ16, SYS1, DTX4, REV3L, GLT1D1, LYRM7, LMNTD2, HAGHL, LINC01011, PANK3, DYNLT2B, OTUD6A, TUBA3E, CDS1, ABCC10, C16orf96, PNCK, LHFPL5, MIEF2, REG3G, JAK2, AGBL3, REEP6, TSLP,
DNAJC30, GPR61, HAR1A, ZCCHC17, HCRTR2, RHOF, TMEM272, EIF2A, ADGRG5, LINC01140, CREG1, UBE2W, SMPDL3B, RRAS2, PTGES2-DT, WSCD2, ANKRD24, BBS12, SPTB, MLF1, GNPNAT1, TCEAL1, LETR1, LIAT1, ADAMTS18,
FLT3, AMIGO2, ASB15, SMTNL1, SYNDIG1L, PTGDR, DNAJC3-DT, LY6H, C12orf76, LOC728485, ZNF512B, VWC2, OR1D2, RGS7BP, ATP2B3, IL2RB, CHD5, GALNTL6, CAPN13, PTPRH, DGKI, TRIM52, HTR1F, TMEM170B, AMHR2,
LOC375196, RGS9BP, EHBP1L1, C10orf95, CLDN15, ADAMTS2, PIK3R1, CYB561, LOC441666, CDH22, KRTAP10-2, TARM1, YBX2, GALNT1, ADAM8, SYT13, NWD2, ZNF354B, FAM229B, CELF6, LGALS8, SMIM10L2B, TRIB3, GRIK2, FAM171A1,
LRRC63, EOLA1-DT, SULT1A2, WDR17, CACNA2D2, ARL6IP5, OR5V1, HCN1, CELF4, FNDC10, PPFIA3, SH2D5, SPATA2, REG1B, SPATA4, NKAPD1, SLC27A2, KRTAP10-12, ARV1, TMEM277P, ENPP4, RAB27B, STAU2, GLRA3, FBXW7,
ZNF594, RIMS4, P2RX3, LGR6, CNTNAP4, CRNN, AP3M2, TMEM121, INSL3, LINGO3, PODXL, SP7, ECT2L, KLC3, SPRYD3, RAB11FIP2, KCNH6, MST1, CHST8, MARCHF10, CDIPTOSP, EPPK1, SLC25A47, DNM1L, PTPN3,
CYP2E1, FOXD4, MYCBP2, F7, APRG1, POLR2F, KCNA4, CD8A, SELENOM, C3orf80, RNF175, PERP, PAXIP1-DT, PLEKHA1, CDH18, GGNBP2, PAK1IP1, CD3D, LYSMD4, SLC39A14, NDFIP2, TP53AIP1, STK11IP, CTSE, AASDHPPT,
DALRD3, MBD3L3, TRIM2, SCARA5, MIR205HG, WFDC5, DGKH, CCDC62, ADAMTSL4, REV1, TMEFF2, WWC2, SOAT2, C4orf36, TMEM125, ANKRD13D, MTSS1, GAST, GABRA2, SLC31A2, SAMD11, ARF5, ABHD10, IGFL2, FBXO9,
CASS4, PIAS2, RIMS3, GOLGA2P11, TMEM63B, RETREG2, KCNIP4, SPESP1, WNT4, C11orf42, UNC80, GCC2, OR2H1, CACNA1B, UBE2E2, AP3S1, TBX5, CFAP65, FAM90A27P, TRIM72, SYTL2, PPFIBP1, ASB4, PANX3, TTTY14,
GPX5, BMERB1, USP15, PDZD2, FUT3, IL10RA, ZNF699, TPRN, RARS2, PRB4, ECPAS, CIMIP5, PATE3, DEUP1, MBLAC1, OR6B3, GLYATL1P4, DUSP2, GABRG2, NIPSNAP3B, TSPYL2, ZNF396, XK, IRX1, ZNF546,
OPN1SW, KRTAP5-7
